GO term: mRNA cleavage factor complex
Species: Mus musculus
Database: Gene Ontology annotations
Description: Any macromolecular complex involved in cleavage or polyadenylation of mRNA molecules.
Identifier: GO:0005849
Parent terms: is a nuclear protein-containing complex
Child terms with annotated genes: mRNA cleavage and polyadenylation specificity factor complex (19); mRNA cleavage stimulating factor complex (3)
Aspect: cellular component
Evidence codes: IBA biological aspect of ancestor; IEA electronic annotation; ISO sequence orthology; ISS sequence or structural similarity

Genes annotated directly (6):
- Clp1 (CLP1, cleavage and polyadenylation factor I subunit): part of, IEA; ISO
- Cpsf6 (cleavage and polyadenylation specific factor 6): part of, ISS; IEA; ISO
- Cpsf7 (cleavage and polyadenylation specific factor 7): part of, ISS; IEA; ISO
- Nudt21 (nudix hydrolase 21): part of, IEA; ISS; IBA; ISO
- Pcf11 (PCF11 cleavage and polyadenylation factor subunit): part of, IEA; IBA; ISO
- Scaf8 (SR-related CTD-associated factor 8): part of, IBA

Further genes annotated to more specific terms (18):
- Cpsf1 (cleavage and polyadenylation specific factor 1)
- Cpsf2 (cleavage and polyadenylation specific factor 2)
- Cpsf3 (cleavage and polyadenylation specificity factor 3)
- Cpsf4 (cleavage and polyadenylation specific factor 4)
- Cpsf4l (cleavage and polyadenylation specific factor 4-like)
- Csnk1a1 (casein kinase 1, alpha 1)
- Cstf1 (cleavage stimulation factor, 3' pre-RNA, subunit 1)
- Cstf2 (cleavage stimulation factor, 3' pre-RNA subunit 2)
- Cstf2t (cleavage stimulation factor, 3' pre-RNA subunit 2, tau)
- Cstf3 (cleavage stimulation factor, 3' pre-RNA, subunit 3)
- Fip1l1 (factor interacting with PAPOLA and CPSF1)
- Marveld3 (MARVEL (membrane-associating) domain containing 3)
- Pip5k1a (phosphatidylinositol-4-phosphate 5-kinase, type 1 alpha)
- Ssu72 (Ssu72 RNA polymerase II CTD phosphatase homolog (yeast))
- Sympk (symplekin)
- Tut1 (terminal uridylyl transferase 1, U6 snRNA-specific)
- Wdr33 (WD repeat domain 33)
- Zc3h3 (zinc finger CCCH type containing 3)
